# Increased Circulating Aspartate Transaminase Level MP:0005343

Organism: Mus musculus
Source: Enrichr library MGI Mammalian Phenotype Level 4 2024
Set type: genes associated with a phenotype
Resource: http://www.informatics.jax.org/

Genes (273):
Aak1, Abca6, Abcb11, Abcb4, Abcc2, Abcg8, Acbd3, Adora2a, Agl, Aifm3, Ajap1, Aktip, Ank1, Antkmt, Ap4e1, Ap4m1, Apbb2, AQP12A, Arb2a, Arhgap29, Arhgef6, Armc2, Asah1, Asb2, Atf4,
Atp5mk, Atp8b1, Atxn3, Bach2, Barx2, Bbs4, Bbs5, Bcr, Bmal1, Bmp6, Bpifb1, Bpnt1, Bscl2, C1qc, C1qtnf3, Cabcoco1, Cckar, Cd33, Cdc42, Cdc42ep3, Cebpa, Ces1g, Chd2, Chrnb2, Chst2,
Cisd2, Clcn1, Clpp, Cog6, Cox15, Cpe, Crh, Csnk1g2, Ctdspl, Cth, Ctsa, Ctsd, Cwc22, Cyb561, Cyp1a1, Cyp27b1, Cyp4b1, Daam2, Dclk1, Ddit3, Dgat2l6, Dguok, Dmd, Dnase1l2, Dner,
Dnm1l, Dse, Dtx3l, Dusp11, Dym, Eea1, Eif4g1, Epb41, Epb41l1, Eps8l2, Fah, Fam163a, Fam199x, Fars2, Fcrl2, Ffar2, Fyttd1, G2e3, Gatm, Gba1, Ghrhr, Glmp, Glrb, Golga3, Gpat3,
Gpr22, Gramd1c, Grtp1, H1f10, H1f8, Hddc3, Hexb, Hivep1, Hnf1a, Hnrnpd, Cpd, Hook3, Hpcal1, Hs3st3a1, Il20ra, Il22, Il2ra, Il6ra, Inhbb, Iqgap2, Irf6, Irgm1, Itch, Itgal, Jag1,
Kbtbd8, Kcnab3, Kcng4, Klf7, Kpna1, Lepr, Lif, Lmna, Lrp6, Lrrk1, Lum, Ly86, Lyar, Lyn, Lyz1, Man2a1, Mc4r, Mei4, Mfsd1, Mfsd8, Mipol1, Mir149, Mkrn2, Mlh1, Mmaa,
Mmd, Morc3, Mtf1, Mynn, Nav2, Ncapd3, Nck1, Nhlh2, Noc4l, Nr0b2, Nr1h3, Nr1h4, Nrxn1, Ociad2, Oma1, Otop1, Paox, Papola, Patj, Pcdh9, Pdia4, Pdzd8, Pepd, Phip, Phkb,
Pi4k2a, Pip4k2c, Pitpna, Pkig, Pla2g5, Plag1, Polr1d, Pon3, Pparg, Ppp1r9b, Prf1, Prkaa2, Prkcz, Prkd3, Prom2, Pygl, Pygm, Rab23, Rab27a, Rab39b, Rdx, Rec8, Retreg3, Rhbdl1, Riok2,
Rit1, Rnf10, Rnf168, Rnf208, Rps26, Rwdd2a, Rxfp2, S100a14, Sack1d, Satb1, Septin14, Setd4, Setd6, Sfr1, Sgta, Sh3bp2, Sh3gl2, Sidt2, Slbp, Slc29a3, Slc30a8, Slc46a1, Slco3a1, Slitrk1, Smarca2,
Sod2, Spop, Spred1, Sqstm1, Srp9, Srxn1, Stim1, Stk3, Stx11, Susd6, Taf6, Tanc1, Tcf20, Tex261, Tmem108, Tmem11, Tmem237, Tnfrsf1a, Tnip1, Tnks, Tomm6, Top2a, TP53BP2, Tpo, Trmo,
Trub1, Tulp3, Uaca, Ubqln4, Unc93b1, Urm1, Vcf1, Vgf, Vps13c, Vrk1, Vsig4, Wdhd1, Wdr45, Xk, Yod1, Zbtb20, Zbtb43, Zdhhc13, Zfp280d, Zhx3, Zmat5, Zmpste24, Zzef1
